# hsa-miR-323-3p

Organism: Homo sapiens
Source: Harmonizome dataset TargetScan Predicted Conserved microRNA Targets
Set type: microRNA
Association: target gene-microRNA associations predicted using conserved miRNA seed sequences
Measurement: association by computational motif search

Genes (527):
ENOX1 KLF11 ADIPOR1 MKLN1 ARL1 TMEFF2 BRINP1 UBE2Q1 BRWD1 AFTPH EIF1 KRAS COMMD8 CASP8AP2 INTS7 SGK1 NIPBL LMO3 SEZ6 LMO7 UBAP2 RAP1GAP2 ATP11A OSBPL8 APPL1
POU4F2 SCYL2 RAB3GAP2 GNAI1 ATP1B1 MIDEAS SLC7A14 CHODL LSM14B AUTS2 PDCD4 NLK RBM24 APP THSD7A TP73 PCDH8 ZNF395 ADGRL3 FLT1 MAB21L1 RBM27 IGSF3 DNAJC6 BPTF
EFCAB14 PBX3 KCNQ3 SORCS1 C1orf52 GAD1 MTCH2 HSPA4 CCL2 WDR45B DNAJB6 ZFPM2 REEP5 TET2 FUT9 AGO1 INTS6 NFYB GCLM LCA5 KCTD12 EPHA5 ALCAM CPEB3 PI4K2A
SLC25A12 RBM5 FAM168B LRRC4 PLPPR5 AGO4 ALS2 HDX SRGAP1 GRM7 TRPS1 PUM1 TGFA CDON DSTYK CDKN1B IKZF2 SP8 CPEB4 IFRD1 DMRT3 PCBP1 DCX AKAP11 SUMO1
ATRNL1 GGNBP2 PNISR ITPR3 SLITRK3 TIMP3 XYLT1 LYPLAL1 TNFSF11 PHF14 SMAD2 ZZZ3 ARX FBXW11 HNRNPK SMURF1 GPBP1 PRR18 HIPK1 PPP1CC DPH6 ZFHX4 TAF12 LPAR1 JAZF1
MITF FMR1 EGR3 SMAD3 PLD5 UPP2 SUCO MAP4K5 G3BP2 ZFHX3 YAF2 ZNF706 ARHGEF7 MYT1L FOXP2 ZNF365 ST18 SEMA6D CAND1 MTX3 PDE4B PCBP2 ERBB4 TMEM164 RPTOR
RNMT MYLIP SHTN1 IRF2BPL LRRN1 GALNT1 SLC30A7 JPH3 MAP4K4 PGRMC2 SNX27 ANKRD50 PSME3 RASSF1 MARCKSL1 PHLPP2 MAML3 SIKE1 ZDHHC15 EDEM1 NEK6 MMP14 NR4A2 RNF2 RNF214
HK2 NLGN4X CCDC117 FBXO30 LIPG DIP2C NOL4 E2F3 SLC25A44 MAN1A1 NTN1 CEP68 ABI2 EFNB1 PIP5K1A STAG2 KCNJ13 ANKIB1 PDE6D EDA STRN3 PPP1CB PHF8 ZCCHC14 RAB5B
FAIM FNDC3B PTPRF ERAP1 PRP4K CDK14 CCP110 RBM26 CABP7 EEIG2 KHDRBS2 SEC63 NASP ZNF469 PXDC1 SLC22A23 PPFIBP1 EDN2 BRI3 RALGPS1 FAM135A ZMYM2 PHLDA1 BRD10 CRACD
SEMA7A EPHA3 CDH11 PTBP2 ZC3H7B TEAD3 DAB2IP ZNF521 NR2C1 MB21D2 STK39 FZD5 POLI OTUD5 SPTBN1 ING5 SMAD5 RIMS2 MOB1B LIN9 ESRRA VAPB PLPP3 TSHZ1 DLGAP1
EREG ATP13A3 ARF6 POU3F1 SHISA3 TMEM65 CBFA2T2 ARNT2 ATP6V1B2 CUL4A RELCH NAB1 WDPCP RHEB DGKB KCNJ6 SH2B3 BTBD3 MAP1B GOLM2 ZNF207 CNEP1R1 CDC42BPB ZBTB43 SKI
CSRNP3 KITLG TRAPPC10 ASCL1 ARF1 HMGCS1 DPYSL3 NSD2 ARHGEF11 GCA ASXL2 KMT2E CUL2 ZIC5 ARHGEF37 AEBP2 CLSTN3 EMC4 CMTM8 RASGRF1 TM2D3 PRDM4 PARP8 CYTH3 CCNYL1
RNF103 CAPS METAP2 FERMT2 UBE2B TGFB2 PHACTR4 VDR ENTREP2 SHANK2 CSMD1 RASAL2 SEMA6A SCAF11 GNA13 TNKS2 DKK2 SYNE2 ADIPOR2 NRK BACH2 LRRTM3 FAM199X GRAMD1A FNDC3A
CASQ1 NCAN CHUK VSTM4 CANX ATP11B MEX3A TCF3 PPARGC1B GLCE NPR3 VSX2 DCTN4 MON2 MAGI1 KIF3A DEPDC5 MAP3K2 DAGLA KLF3 MINAR1 ZC3H12B AAR2 GLIS3 AZI2
FNIP1 TSHZ2 CHMP5 HSDL2 TNRC6B TOX3 NDST1 UBE2F WTAP OSBPL2 UBQLN2 ARMCX2 BMP3 HNRNPA1 FOXP1 TRERF1 ZMYND8 ZNF385B PROSER1 RUNX1 PEDS1 PRKD3 ENPP5 MIA3 ARHGAP42
MORF4L2 SLC39A10 DDN FBRSL1 PRICKLE1 SAR1A LCOR GREM1 FGF9 SPTSSA GPCPD1 ULK2 ATOSA ZBTB7B SESTD1 FUT8 GPATCH8 PKP1 SGTB EFNA3 GDF6 PFN2 ATRX HYCC1 ADCY6
PHC3 BAALC ZNF148 SBNO1 E2F6 DDX3X LIMS1 PHF20 ZNF280D BAZ2A RORA GABBR2 RPS6KA3 CDC27 NFIA MAP7 MAP3K3 CASC3 CLLU1 GOLM1 SPRED1 ENAH KLF12 PDE4D LCORL
HP1BP3 ZFP91 PDS5B EPC2 RAB2A ONECUT2 MTMR2 ST7L MTPN CDH6 GRM1 TMEM106B GREM2 C17orf75 MAPK1IP1L ARID1B CREBBP ELAVL2 TSPAN3 RNGTT PJA2 PRR12 PPP2R3A CNBP REEP1
PTGR3 KIAA1549 NR1D2 C6orf89 ZDHHC21 AGPS KLHL3 CACNA1C SIN3A STK38L ZIC1 MYSM1 KPNA4 PRPF40A TM9SF3 GRSF1 EPN2 DCP1A MEGF9 AAK1 MXD1 NRP2 VEZF1 OPHN1 CAMTA1
ATXN1 SNX13 ZFAND5 NPAS3 ATXN3 ZNF664 EBF1 WNT5A FOXN3 TMEM242 ANKRD28 RICTOR ZNF24 NSL1 TMEM33 SPRY3 SETBP1 QKI RSBN1 CELF2 ATP2B2 GATAD2B STRN CCND2 PCDH17
NFIB NF1 CDC50A LDLRAD4 CTTNBP2NL ARHGAP5 TMX1 KCMF1 PTAR1 ACVR2B TFRC SSR1 CLYBL CREBZF IL6ST BEND4 BNC2 CBX5 NFIX VAPA BCL2 RUNX1T1 DYRK1A ZNF516 MACC1
PALM2AKAP2 SLC1A2

Link: http://www.targetscan.org/cgi-bin/targetscan/vert_70/targetscan.cgi?mirg=hsa-miR-323-3p
